chromosome organization involved in meiotic cell cycle
Drosophila melanogaster, Gene Ontology annotations

A process of chromosome organization that is involved in a meiotic cell cycle.

Identifier: GO:0070192
Synonyms: chromosome organisation involved in meiosis; meiotic chromosome organization
Parent terms: is a chromosome organization; is a meiotic cell cycle process
Child terms with annotated genes: homologous chromosome pairing at meiosis (11); synaptonemal complex assembly (6); meiotic chromosome condensation (7); meiotic sister chromatid segregation (4); karyosome formation (29); meiotic centromere clustering (4)
Aspect: biological process
Evidence codes: IBA biological aspect of ancestor; IEA electronic annotation

Genes annotated directly (3):
- rad50 (rad50): involved in, IBA
- tefu (telomere fusion): involved in, IEA
- spn-A (spindle A): involved in, IBA

Further genes annotated to more specific terms (51):
- mod(mdg4) (modifier of mdg4)
- Hus1-like (Hus1-like)
- lok (loki)
- spn-D (spindle D)
- uno (univalents only)
- Yeti (yeti)
- aust (australin)
- mus301 (mutagen-sensitive 301)
- baf (barrier to autointegration factor)
- Kdm5 (Lysine demethylase 5)
- Kmn2 (kinetochore Mis12-Ndc80 network component 2)
- spn-E (spindle E)
- kel (kelch)
- Nup154 (Nucleoporin 154kD)
- Fancd2 (Fancd2)
- chic (chickadee)
- Spc25 (Spc25)
- Nup93-1 (Nucleoporin 93kD-1)
- SA1 (Stromalin 1)
- Nup62 (Nucleoporin 62kD)
- Cap-D3 (Chromosome associated protein D3)
- Ndc80 (Ndc80)
- nenya (nenya)
- cuff (cutoff)
- spir (spire)
- Src64B (Src oncogene at 64B)
- krimp (krimper)
- Incenp (Inner centromere protein)
- aurB (aurora B)
- spn-B (spindle B)
- zuc (zucchini)
- mei-W68 (meiotic W68)
- Cap-D2 (CAP-D2 condensin subunit)
- aub (aubergine)
- pds5 (precocious dissociation of sisters 5)
- Nuf2 (Nuf2)
- vas (vasa)
- Topors (Topoisomerase I-interacting protein)
- Det (Deterin)
- vilya (vilya)
- Btk (Bruton tyrosine kinase)
- ball (ballchen)
- narya (narya)
- del (deadlock)
- cona (corona)
- corolla (corolla)
- SRPK (SR Protein Kinase)
- enc (encore)
- Nipped-B (Nipped-B)
- Cap-H2 (Chromosome associated protein H2)
- c(3)G (crossover suppressor on 3 of Gowen)
